(3R,4S)-Tofacitinib
Homo sapiens, Probes & Drugs

Targets (4):
- JAK2 (Janus kinase 2): biochemical pActivity 8.74
- JAK3 (Janus kinase 3): biochemical pActivity 6.72
- STK3 (serine/threonine kinase 3): biochemical pActivity 6.35
- STK4 (serine/threonine kinase 4): biochemical pActivity 6.6
